Set: dimeric IgA immunoglobulin complex
Species: Homo sapiens
Database: Harmonizome dataset GO Cellular Component Annotations 2025
Description: A protein complex composed of two monomeric IgA immunoglobulin complexes linked through both direct disulfide bonds and through a disulfide binded monomer of J chain acting as a bridge. Each IgA monomer consists of two identical immunoglobulin heavy chains of an IgA isotype and two identical immunoglobulin light chains, held together by disulfide bonds. Dimeric IgA is sometimes complexed additionally with secretory component, and present in the extracellular space, in mucosal areas or other tissues, or circulating in the blood or lymph. (Gene Ontology, GO_0071750)
Link: http://amigo.geneontology.org/amigo/term/GO:0071750
Set type: cellular component
Association: gene-cellular component associations from curated gene annotations
Measurement: association by literature curation

Genes (1):
JCHAIN
